corticotrophin-releasing factor receptor activity
Macaca mulatta, Gene Ontology annotations

Combining with the corticotrophin-releasing factor family of ligands, including the urocortins, to initiate a change in cell activity.

Identifier: GO:0015056
Parent terms: is a G protein-coupled receptor activity
Aspect: molecular function
Evidence codes: IEA electronic annotation

Genes annotated directly (2):
- CRHR1 (corticotropin releasing hormone receptor 1): enables, IEA
- CRHR2 (corticotropin releasing hormone receptor 2): enables, IEA
